# RFX2 (regulatory factor X2)

Organism: Homo sapiens
Source: ChEA3 tissue library, prostate
Content: genes co-expressed with the factor in samples of this tissue

Co-expressed genes (300):
NFKBID NFATC2 SCHIP1 ADAMTSL4 CHP2 RPS20P22 KSR1 DLC1 NFATC1 TMEM106A ADGRE2 KLF8 YBX3 MAP3K14 ITGA5 AOPEP SLC1A6 PER2 ACOT11 MCL1 RBFOX3 PLEKHG2 HELB TIPE1 ITPKC
ATP5PDP4 NOS1 RGMA ARL10 CTC-281F24.3 AC156455.2 IRF1 NDE1 ABCA9 FOSL2 LMNA OLA1P3 WTIP TRIM73 SLC37A2 STARD9 SAMD4A GADL1 LRRC74B PDE6A SERPINB9 RP11-454F8.2 CTCFL SLFN12L ZFP36
ZFP42 EMP1 MLKL EVA1C ADAMTS4 POLR2J2 NUMBL SYNE1 AL023806.1 CYP27C1 ALPK1 MIDEAS AP4S1 AKNA CCDC30 CCDC171 MMP19 CYB5R4 PHLDB1 AC079753.4 SLC22A20P SLC14A2 DET1 SLC7A14 RP11-613M10.9
SHROOM4 PIEZO2 MYORG ASPA TTC7B FOSB C5AR1 CFAP221 NPAP1 INO80C NIBAN3 RILPL2 PRDM5 ZC3H12D STK33 SPATA6L NBPF10 SIK3 ABCA8 SLC2A3 TAC4 NDEL1 RPGR CSTPP1 SMG1P7
RP11-631M6.3 AKR1B15 TTC34 CCDC32 BCL3 KCNK6 PINLYP ZNF670-ZNF695 CHST12 TUT4 MOK RYR3 GALR1 TPCN2 NRIP2 BHLHE40 C4BPB CEP112 EHBP1L1 C2CD3 GALNT16 TNFRSF9 HLA-L CAPS2 DPY19L2P2
ITGAX CA5B PEAK1 DRC3 C12orf76 ZNF333 GIPR RAD51D REV3L COA1 HSD17B2 USHBP1 LINC02898 REL MYO1F CFP PTCHD1 PROSER3 ITK SYNE3 SOCS3 ST3GAL2 KCNJ5 SHANK1 KIAA1755
SLC25A44 DENND2B RGS12 KIAA2012 AC009060.1 POC1B RP11-308D16.2 RIPOR3 RP11-9J18.1 HIVEP3 AC007326.1 ACSF3 ANKLE1 GSDMB ERVW-1 ATXN3 IL12RB1 MAML2 FHL2 PRDM7 NBPF19 SZT2 PLK3 ZNF200 PCSK7
KLRD1 ABO SEMA4A ABHD12B KCNV1 KLC1 TMEM213 DNAH17 CYB5R5 PGAM1P5 IL4R BCO2 MYO15A PARP6 CFLAR MAGI2 KCNC4 ALG11 DIP2C-AS1 SPN FAM106A NTRK3 CERS5 CHST6 QPRT
ACACB TPRXL TCF7L2 PPP2R2B NR4A3 ANKS4B LY6G5B RPH3A ZNF519 NRDE2 HINFP GSTO2 SPATA31G1 AC073333.1 ARID3B GNB5 XKR4 TLCD2 FCRL5 CRISPLD2 NLRP12 RP11-307A17.2 CTD-2311M21.2 ABCB5 NPIPB4
CCDC9 CACNG8 RP5-1000K24.2 SMG6 RP11-10O17.1 KYNU SHC4 ZSWIM4 MYLK3 ZNF250 SVIL SYNE2 AC017081.1 AC017081.3 ZNF440 CIITA PLEKHH2 TSC22D2 FRMD4B AC008072.1 PCBP3 AL365202.1 RP11-16E23.4 CATSPERG RPS6KA5
LARGE1 HYDIN2 HTRA4 CCDC157 SCLY ERC1 PTPRE NUTM2G GLIPR1L2 MTO1 DRC8 APOL4 TESPA1 ADCY2 DMD RUNX1 OLR1 TPH2 ZNF555 GYG2P1 ITPRIP PCDHA4 ZNF713 PLEKHM1P1 ZNF331
RP11-229P13.2 NFKBIZ WWOX CACNA1C RP11-44F14.1 LCAT SH2B3 L3MBTL1 ZNF655 SPSB1 CHFR RP11-484L7.2 RP11-111M22.2 GOLGA2P5 TSSC2 ADGRF2P LRCH3 GTF2IRD2 ZNF208 CNKSR3 RP11-58E21.1 KLF6 BEAN1 ZNF516 PPP5D1P
